GO term: regulation of viral transcription
Species: Danio rerio
Database: Gene Ontology annotations
Description: Any process that modulates the frequency, rate or extent of the transcription of the viral genome.
Identifier: GO:0046782
Parent terms: is a regulation of viral process
Regulates: regulates viral transcription
Aspect: biological process
Evidence codes: IEA electronic annotation

Genes annotated directly (1):
- tarbp2 (TAR (HIV) RNA binding protein 2): involved in, IEA
